Organism: Gallus gallus
Source: miRDB v6.0
Method: targets predicted by MirTarget, scored from 50 to 100; a score above 80 is most likely real

Predicted targets, score 80 to 90 (33):
CNGA2, LSMEM2, STAMBP, ACAA2, ADAMTS20, RNF111, NFASC, SLC38A2, LOC101748538, DDX41, NIPAL2, MLC1, SMG7, LYPD6B, EDARADD, SRA1, NR5A1, ALDH3B2, ZFR2, HEXA, LARP4B, MBNL3, B3GNTL1, STRAP, FBXO42,
SESN3, GNL3, GSTO2, TAF12, SLC26A9, MBNL2, RGS9BP, PDPK1

Predicted targets, score 90 to 100 (6):
VPS29L, FRMD4A, NFATC1, PDE4D, TMPRSS6, CLASP1

Transcript models since retired from RefSeq, score 80 or more (32):
XM_004937253, XM_004943028, XM_015273600, XM_015277592, XM_015278746, XM_015282141, XM_015283933, XM_015290007, XM_015290008, XM_015290009, XM_015290011, XM_015290012, XM_015290013, XM_015290014, XM_015290015, XM_015290016, XM_015290017, XM_015290018, XM_015290021, XM_015290022, XM_015297029, XM_015298904, XM_015298905, XM_015298907, XM_015298908,
XM_015298909, XM_015298910, XM_015298911, XM_015298912, XM_015302212, XM_420471, XM_422156

microRNA: gga-miR-1773-3p
